Organism: Homo sapiens
Source: miEAA, GO Annotations indirect mature

microRNAs (1):
hsa-miR-335-5p

microRNA set: V1A vasopressin receptor binding (GO:0031894)
